Organism: Candida tropicalis MYA-3404
Source: Gene Ontology annotations
Aspect: biological process
Evidence codes: IEA electronic annotation

Genes annotated directly (1):
- CTRG_00387 (ribosylnicotinamide kinase): acts upstream of or within, IEA

Further genes annotated to more specific terms (7):
CTRG_01044, CTRG_01244, CTRG_02249, CTRG_03162, CTRG_03983, NPT1, POS5

GO term: nicotinamide nucleotide biosynthetic process
The chemical reactions and pathways resulting in the formation of nicotinamide nucleotides, any nucleotide that contains combined nicotinamide.
Identifier: GO:0019359
Synonyms: nicotinamide nucleotide anabolism; nicotinamide nucleotide biosynthesis; nicotinamide nucleotide formation; nicotinamide nucleotide synthesis
Parent terms: is a pyridine nucleotide biosynthetic process; is a nicotinamide nucleotide metabolic process
Child terms with annotated genes: NADP+ biosynthetic process (2); NAD+ biosynthetic process (5)
